MMS19 (Homo sapiens): relations recorded in curated interaction databases

MMS19 interacts with AATF (BioGRID) [PMID 22678362]; ABCD3 (BioGRID) [PMID 22678362]; ABCE1 (BioGRID) [PMID 22678362, 25659154]; ABCF1 (BioGRID) [PMID 22678362]; ACTR10 (BioGRID) [PMID 35831314]; ADD1 (BioGRID) [PMID 22678362]; AKAP1 (BioGRID) [PMID 34079125]; ALDH3A2 (BioGRID) [PMID 22678362]; ALG1 (BioGRID) [PMID 22678362]; ANKRD55 (BioGRID) [PMID 31620119]; ANLN (BioGRID) [PMID 31586073]; AP2A1 (BioGRID) [PMID 22678362]; AP2B1 (BioGRID) [PMID 22678362]; APLNR (BioGRID) [PMID 33961781]; APOBEC3C (BioGRID) [PMID 22678362]; APOO (BioGRID) [PMID 32877691]; AR (BioGRID) [PMID 32814769]; ARAF (BioGRID) [PMID 29777862]; ARF1 (BioGRID) [PMID 22678362]; ARF3 (BioGRID) [PMID 22678362]; ARHGEF2 (BioGRID) [PMID 22678362]; ARL1 (BioGRID) [PMID 22678362]; ASXL1 (BioGRID) [PMID 32683582]; ATP1A1 (BioGRID) [PMID 22678362]; BABAM2 (IntAct/BioGRID) [PMID 19615732].
MMS19 interacts with BAG5 (BioGRID) [PMID 22678362]; BAP1 (BioGRID) [PMID 35446349]; BRD4 (BioGRID) [PMID 32416067]; BRF2 (IntAct) [PMID 17353931]; BRIP1 (IntAct/BioGRID) [PMID 22678361, 22678362, 23585563]; BSG (BioGRID) [PMID 34709727]; C9orf72 (BioGRID) [PMID 22678362]; C9orf78 (BioGRID) [PMID 35241646]; CCNF (BioGRID) [PMID 36114006]; CCNK (BioGRID) [PMID 22678362]; CD70 (BioGRID) [PMID 33961781]; CDC42 (BioGRID) [PMID 31871319]; CDIPT (BioGRID) [PMID 22678362]; CDK17 (BioGRID) [PMID 22678362]; CDK4 (IntAct) [PMID 17353931]; CDKAL1 (IntAct/BioGRID) [PMID 22678361, 22678362, 28178521, 28514442, 33961781]; CFTR (IntAct/BioGRID) [PMID 26618866, 36012204]; CIAO1 (IntAct/BioGRID) [PMID 17353931, 21516116, 22678361, 22678362, 22939629, 23585563 and 12 more]; CIAO2A (BioGRID) [PMID 24981860]; CIAO2B (IntAct/BioGRID) [PMID 22678361, 22678362, 22939629, 23585563, 23891004, 24130505 and 7 more]; CIAO3 (IntAct/BioGRID) [PMID 22678361, 22678362, 23585563]; CNP (BioGRID) [PMID 22678362]; COMTD1 (BioGRID) [PMID 33961781]; COPS5 (BioGRID) [PMID 31950832]; COQ8A (IntAct/BioGRID) [PMID 32707033].
MMS19 interacts with CSE1L (IntAct/BioGRID) [PMID 22678362, 28178521]; CTSS (BioGRID) [PMID 34709727]; CTU1 (BioGRID) [PMID 22678362]; CTU2 (BioGRID) [PMID 22678362]; CUL3 (IntAct/BioGRID) [PMID 21145461, 35563538]; CUL4A (BioGRID) [PMID 30945288]; DCP2 (BioGRID) [PMID 22678362]; DDRGK1 (BioGRID) [PMID 32807901]; DDX52 (BioGRID) [PMID 22678362]; DHCR7 (BioGRID) [PMID 22678362]; DICER1 (BioGRID) [PMID 22678362]; DNA2 (IntAct/BioGRID) [PMID 22678361, 22678362, 28514442, 33961781]; DNAJB11 (BioGRID) [PMID 22678362]; DPH1 (BioGRID) [PMID 22678362]; DPH2 (BioGRID) [PMID 22678362]; DPPA4 (BioGRID) [PMID 33961781]; DST (BioGRID) [PMID 22678362]; DUSP9 (BioGRID) [PMID 22678362]; EDEM1 (BioGRID) [PMID 22678362]; EGFR (BioGRID) [PMID 23956138, 24797263]; EGLN3 (BioGRID) [PMID 26972000]; EIF2S1 (BioGRID) [PMID 22678362]; EIF2S2 (BioGRID) [PMID 22678362]; EIF3K (BioGRID) [PMID 22678362]; EIF3M (BioGRID) [PMID 22678362].
MMS19 interacts with EIF5B (BioGRID) [PMID 22678362]; ELK1 (IntAct/BioGRID) [PMID 31980649]; ELP1 (BioGRID) [PMID 22678362]; ELP2 (BioGRID) [PMID 22678362]; ELP3 (BioGRID) [PMID 22678361, 22678362]; ELP4 (BioGRID) [PMID 22678362]; ELP5 (BioGRID) [PMID 22678362]; EP300 (BioGRID) [PMID 33742100]; ERCC2 (IntAct/BioGRID) [PMID 11071939, 22678361, 22678362, 23585563, 28178521]; ERCC3 (BioGRID) [PMID 11071939]; ERLIN2 (BioGRID) [PMID 22678362]; ESR1 (BioGRID/HPRD) [PMID 11279242]; ESR2 (BioGRID/HPRD) [PMID 11279242]; EYA2 (BioGRID) [PMID 22678362]; FANCA (BioGRID) [PMID 28215707]; FANCI (BioGRID) [PMID 22678362]; FBXL5 (IntAct/BioGRID) [PMID 24035498, 28514442, 31229404, 33961781]; FGFR3 (IntAct/BioGRID) [PMID 35384245]; FLT1 (IntAct/BioGRID) [PMID 35384245]; FLT3 (IntAct/BioGRID) [PMID 35384245]; FLT4 (IntAct/BioGRID) [PMID 35384245]; FMNL1 (BioGRID) [PMID 22678362]; FMNL2 (BioGRID) [PMID 22678362]; FMNL3 (BioGRID) [PMID 22678362]; FOXI2 (IntAct/BioGRID) [PMID 25609649].
MMS19 interacts with FOXR1 (IntAct/BioGRID) [PMID 25609649]; FOXS1 (IntAct/BioGRID) [PMID 25609649]; FRYL (BioGRID) [PMID 22678362]; FSCN1 (BioGRID) [PMID 31298480]; GEMIN2 (BioGRID) [PMID 22678362]; GEMIN6 (BioGRID) [PMID 22678362]; GEMIN8 (BioGRID) [PMID 22678362]; GIPC1 (IntAct/BioGRID) [PMID 17353931]; GLRX3 (BioGRID) [PMID 22678362]; GNB2 (BioGRID) [PMID 37689310]; GNL2 (BioGRID) [PMID 22678362]; GPANK1 (BioGRID) [PMID 22678362]; GPR182 (BioGRID) [PMID 33961781]; GRB7 (BioGRID) [PMID 34718347]; GRK5 (BioGRID) [PMID 22952844]; GRK6 (IntAct/BioGRID) [PMID 22678362, 32707033]; GTF2E2 (BioGRID) [PMID 22678362]; GTF2F1 (BioGRID) [PMID 22939629]; GTF2H1 (BioGRID/HPRD) [PMID 11071939]; HDAC6 (BioGRID) [PMID 22678362]; HIF1A (BioGRID) [PMID 27320910]; HLA-A (BioGRID) [PMID 22678362]; HLA-B (BioGRID) [PMID 22678362]; HLA-C (BioGRID) [PMID 22678362]; HRAS (IntAct/BioGRID) [PMID 34591612].
MMS19 interacts with HSD17B12 (BioGRID) [PMID 22678362]; IDH3B (BioGRID) [PMID 22678362]; ILK (IntAct/BioGRID) [PMID 17353931]; ILVBL (BioGRID) [PMID 22678362, 33961781]; INHCAP (BioGRID) [PMID 22678362]; IRAK1 (IntAct/BioGRID) [PMID 22678362, 32707033]; KCTD3 (BioGRID) [PMID 22678362]; KIF4A (BioGRID) [PMID 22678362]; KPNA2 (BioGRID) [PMID 22678362]; KPNA3 (BioGRID) [PMID 22863883]; LARP4B (BioGRID) [PMID 22678362]; LATS2 (IntAct/BioGRID) [PMID 32707033]; LIMK1 (IntAct/BioGRID) [PMID 32707033]; LIMK2 (IntAct/BioGRID) [PMID 32707033]; LMBR1L (BioGRID) [PMID 31073040]; LRRC31 (BioGRID) [PMID 33005030]; LRRK2 (IntAct) [PMID 24725412, 31046837]; LTN1 (BioGRID) [PMID 22678362]; LTO1 (BioGRID) [PMID 22678362]; MAGED2 (BioGRID) [PMID 22678362]; MAGEF1 (BioGRID) [PMID 29225034]; MAK16 (BioGRID) [PMID 22678362]; MAP2K3 (IntAct/BioGRID) [PMID 31980649]; MAP2K7 (IntAct/BioGRID) [PMID 32707033]; MAP4K1 (IntAct/BioGRID) [PMID 32707033].
MMS19 interacts with MAPK7 (IntAct/BioGRID) [PMID 31980649]; MAX (BIND) [PMID 12808131]; MBD3 (BioGRID) [PMID 22678362]; MCC (IntAct) [PMID 17353931]; MCM2 (BioGRID) [PMID 25963833]; METTL14 (BioGRID) [PMID 36597993]; MFSD4A (BioGRID) [PMID 33961781]; MKI67 (IntAct/BioGRID) [PMID 26949251]; MLF2 (IntAct/BioGRID) [PMID 17353931, 22678362]; MLH1 (BioGRID) [PMID 22678362]; MOB3C (BioGRID) [PMID 37536630]; MON2 (BioGRID) [PMID 22678362]; MPPED1 (IntAct/BioGRID) [PMID 26186194, 28514442, 33961781]; MRPL40 (BioGRID) [PMID 22678362]; MSL1 (BioGRID) [PMID 22678362]; MSL2 (BioGRID) [PMID 22678362]; MTNR1A (IntAct/BioGRID) [PMID 26514267]; MTUS1 (BioGRID) [PMID 22678362]; MUTYH (BioGRID) [PMID 22678362]; MYC (IntAct/BioGRID) [PMID 17314511, 17353931, 29467282]; NARF (BioGRID) [PMID 22678362]; NCOA3 (BioGRID/HPRD) [PMID 11279242]; NCSTN (IntAct/BioGRID) [PMID 26496610]; NDUFS2 (BioGRID) [PMID 22678361]; NEK8 (IntAct/BioGRID) [PMID 32707033].
MMS19 interacts with NOP14 (BioGRID) [PMID 22678362]; NOTCH1 (IntAct/BioGRID) [PMID 23022380]; NPM1 (BioGRID) [PMID 11279242]; NPTN (BioGRID) [PMID 33961781]; NRP1 (BioGRID) [PMID 34709727]; NTHL1 (BioGRID) [PMID 22678362]; NTRK1 (BioGRID) [PMID 25921289]; NUCKS1 (BioGRID) [PMID 35831314]; NUP35 (BioGRID) [PMID 22678362]; PAK1 (IntAct/BioGRID) [PMID 31980649]; PAK4 (IntAct/BioGRID) [PMID 32707033]; PDE3A (BioGRID) [PMID 22863883]; PDK4 (IntAct/BioGRID) [PMID 32707033]; PHB2 (IntAct/BioGRID) [PMID 17353931]; PHKA2 (BioGRID) [PMID 22939629]; PHLDA3 (IntAct/BioGRID) [PMID 17353931]; PIGS (BioGRID) [PMID 22678362]; PLEKHA4 (BioGRID) [PMID 31091453]; PML (BioGRID) [PMID 11279242]; PMS1 (BioGRID) [PMID 17148452]; PMS2 (BioGRID) [PMID 17148452]; POLA1 (BioGRID) [PMID 22678362]; POLA2 (BioGRID) [PMID 22678362]; POLD1 (IntAct/BioGRID) [PMID 22678361, 22678362, 28178521]; POLD2 (BioGRID) [PMID 22678362, 26344197].
MMS19 interacts with POLE (IntAct/BioGRID) [PMID 22678362, 23585563, 27235625]; PPAT (IntAct/BioGRID) [PMID 22678361, 22678362, 28178521]; PPP1R10 (BioGRID) [PMID 22678362]; PRIM1 (IntAct/BioGRID) [PMID 22678362, 28178521, 32632277]; PRIM2 (IntAct/BioGRID) [PMID 22678361, 22678362, 23585563, 28178521, 32632277]; PRKAG3 (IntAct/BioGRID) [PMID 32707033]; PRKN (BioGRID) [PMID 35256949, 35509820]; PRNP (BioGRID) [PMID 36543142]; PRPF3 (BioGRID) [PMID 22678362]; PRPF6 (BioGRID) [PMID 22678362]; PRPSAP1 (BioGRID) [PMID 22678362]; PSKH2 (IntAct/BioGRID) [PMID 32707033]; PTP4A3 (IntAct/BioGRID) [PMID 17353931]; PWP2 (BioGRID) [PMID 22678362]; QSOX2 (BioGRID) [PMID 22678362]; RAC1 (BioGRID) [PMID 31871319]; RAF1 (BioGRID) [PMID 22678362]; RANBP2 (BioGRID) [PMID 22678362]; RANGAP1 (BioGRID) [PMID 22678362]; RARA (BioGRID) [PMID 11279242]; RBBP6 (BioGRID) [PMID 22678362]; RBM39 (BioGRID) [PMID 28302793]; RBMXL3 (BioGRID) [PMID 22678362]; RECQL4 (BioGRID) [PMID 29229926]; RFC5 (BioGRID) [PMID 22678362].
MMS19 interacts with RHOBTB1 (BioGRID) [PMID 31871319]; RHOBTB2 (BioGRID) [PMID 31871319]; RHOF (BioGRID) [PMID 31871319]; RHOH (BioGRID) [PMID 31871319]; RHOJ (BioGRID) [PMID 31871319]; RHOV (BioGRID) [PMID 31871319]; RND2 (BioGRID) [PMID 31871319]; RNF2 (BioGRID) [PMID 24457600]; RPN1 (BioGRID) [PMID 22678362]; RPN2 (BioGRID) [PMID 22678362]; RSAD2 (BioGRID) [PMID 28615450]; RTEL1 (IntAct/BioGRID) [PMID 22678361, 22678362, 23585563, 28178521]; S1PR4 (BioGRID) [PMID 33961781]; SCAF4 (BioGRID) [PMID 22678362]; SHISAL1 (BioGRID) [PMID 33961781]; SHKBP1 (BioGRID) [PMID 22678362]; SINHCAF (BioGRID) [PMID 22865885]; SIRT6 (BioGRID) [PMID 34244565]; SLC15A3 (IntAct/BioGRID) [PMID 30833792]; SLC16A11 (IntAct) [PMID 28666119]; SLC25A11 (BioGRID) [PMID 22678362]; SLC25A28 (IntAct/BioGRID) [PMID 30833792]; SLC3A2 (BioGRID) [PMID 22678362]; SLFN11 (BioGRID) [PMID 22678362]; SMARCD1 (BioGRID) [PMID 22678362].
MMS19 interacts with SMC3 (BioGRID) [PMID 22678362]; SMCR8 (BioGRID) [PMID 22678362]; SNRPB2 (BioGRID) [PMID 22678362]; SOX2 (IntAct/BioGRID) [PMID 23667531]; SPC24 (BioGRID) [PMID 33961781]; SPC25 (BioGRID) [PMID 22678362]; SQSTM1 (BioGRID) [PMID 33545068]; SSR1 (BioGRID) [PMID 34079125]; STK11 (IntAct/BioGRID) [PMID 34591612]; STK32B (IntAct/BioGRID) [PMID 32707033]; SUMO2 (BioGRID) [PMID 32786267]; SURF4 (BioGRID) [PMID 22678362]; TAF1 (BIND) [PMID 12808131]; TBC1D7 (BioGRID) [PMID 33961781]; THOC6 (BioGRID) [PMID 22678362]; THRB (BioGRID) [PMID 11279242]; TIPARP (BioGRID) [PMID 35439318]; TMEM43 (BioGRID) [PMID 22678362]; TNRC6B (BioGRID) [PMID 29395067]; TOP3B (BioGRID) [PMID 22678362, 29395067, 34709727]; TRIM14 (BioGRID) [PMID 29053956]; TRIM66 (BioGRID) [PMID 31753913]; TRIM67 (BioGRID) [PMID 36215168]; TRIP13 (BioGRID) [PMID 22678362]; TRMT2A (BioGRID) [PMID 22678362].
MMS19 interacts with TSC22D1 (IntAct) [PMID 17353931]; TYW1 (IntAct/BioGRID) [PMID 22678361, 22678362, 28178521]; UBQLN2 (BioGRID) [PMID 30442662]; UBR5 (BioGRID) [PMID 31365120]; UNC93B1 (IntAct/BioGRID) [PMID 30833792]; USP39 (BioGRID) [PMID 22678362]; USP7 (BioGRID) [PMID 22863883]; USPL1 (BioGRID) [PMID 22678362]; WBP1 (IntAct/BioGRID) [PMID 26186194, 28514442, 33961781]; WDR36 (BioGRID) [PMID 22678362]; WDR41 (BioGRID) [PMID 22678362]; WNK1 (BioGRID) [PMID 22678362]; WTAP (BioGRID) [PMID 22678362]; WWOX (BioGRID) [PMID 30619736]; XPO1 (BioGRID) [PMID 22678362]; XPO5 (BioGRID) [PMID 22678362]; XRCC3 (IntAct/BioGRID) [PMID 26496610]; ZNF281 (BioGRID) [PMID 22678362]; ZNF318 (BioGRID) [PMID 22678362]; ZNF536 (BioGRID) [PMID 22678362]; ZRANB1 (BioGRID) [PMID 35944360].
MMS19 is affected by tetra-mu3-sulfido-tetrairon (IntAct) [PMID 14681455, 23585563, 34829609].
MMS19 is in a complex with CIAO1 (IntAct/CORUM) [PMID 14681455, 20797633, 22678361, 23585563, 23891004, 28178521 and 1 more]; CIAO2B (IntAct/CORUM) [PMID 14681455, 20797633, 22678361, 23585563, 23891004, 28178521 and 1 more]; CIAO3 (IntAct/CORUM) [PMID 14681455, 22678361, 23585563, 34829609]; ERCC2 (CORUM) [PMID 20797633, 28178521]; SLC25A5 (CORUM) [PMID 20797633].